Organism: Homo sapiens
Source: GTRD 20.06 (part 2 of 7)
Method: at least one ChIP-seq meta-cluster of the factor in the promoter, -1000 to +100 bp from the transcription start site

Bound genes, continued:
C11orf58, C11orf65, C11orf68, C11orf71, C11orf91, C11orf96, C11orf97, C11orf98, C11orf98P3, C12orf42, C12orf43, C12orf57, C12orf60, C12orf74, C12orf75, C12orf75-AS1, C12orf76, C14orf119, C14orf93, C15orf40, C15orf61, C15orf62, C16orf46, C16orf54, C16orf86,
C16orf95, C16orf95-DT, C17orf100, C17orf107, C17orf113, C17orf114, C17orf58, C17orf67, C17orf75, C18orf32, C18orf54, C19orf12, C19orf25, C19orf38, C19orf44, C19orf47, C19orf48P, C19orf53, C19orf67, C19orf73, C19orf81, C1D, C1GALT1, C1GALT1C1, C1orf115,
C1orf122, C1orf159, C1orf174, C1orf220, C1orf226, C1orf35, C1orf50, C1orf52, C1orf53, C1orf74, C1QBP, C1QL4, C1QTNF1, C1QTNF1-AS1, C1QTNF6, C1R, C1RL, C1RL-AS1, C1S, C2, C20orf203, C20orf96, C21orf58, C21orf91, C22orf23,
C22orf39, C22orf46P, C2CD2, C2CD2L, C2CD3, C2CD4A, C2CD4D, C2CD5, C2orf15, C2orf42, C2orf68, C2orf69, C2orf72, C2orf76, C2orf92, C3, C3AR1, C3orf18, C3orf38, C3orf49, C3orf52, C3orf86P, C4BPB, C4orf33, C4orf36,
C4orf46, C5, C5AR1, C5orf15, C5orf22, C5orf24, C5orf34, C5orf47, C5orf63, C6, C6orf120, C6orf136, C6orf47, C6orf52, C6orf62, C6orf89, C7, C7orf25, C7orf57, C8A, C8B, C8G, C8orf33, C8orf44, C8orf76,
C8orf82, C9, C9orf163, C9orf40, C9orf43, C9orf72, C9orf78, C9orf85, CA11, CA13, CA2, CA5A, CA5BP1, CA8, CA9, CAAP1, CAB39, CAB39L, CABIN1, CABLES1, CABLES2, CABP1, CABP1-DT, CACNA1D, CACNA1H,
CACNA2D3, CACNA2D4, CACNB1, CACNB3, CACNB4, CACNG2, CACTIN, CACUL1, CACYBP, CADM2, CADPS2, CAGE1, CALB1, CALCB, CALCOCO1, CALCOCO2, CALCR, CALD1, CALHM6, CALM1, CALM2, CALM3, CALR, CALR3, CALU,
CAMK1, CAMK1D, CAMK2B, CAMK2D, CAMK2G, CAMK2N1, CAMKK1, CAMKK2, CAMKMT, CAMLG, CAMP, CAMSAP1, CAMSAP2, CAMTA1, CAMTA2, CAND1, CANT1, CANX, CAP1, CAPG, CAPN1, CAPN1-AS1, CAPN10, CAPN10-DT, CAPN12,
CAPN14, CAPN15, CAPN2, CAPN5, CAPN7, CAPN8, CAPNS1, CAPRIN1, CAPRIN2, CAPS2, CAPZA1, CAPZA2, CAPZB, CARD10, CARD11, CARD14, CARD16, CARD19, CARD8, CARD8-AS1, CARF, CARHSP1, CARHSP1-DT, CARM1, CARMIL1,
CARMIL2, CARNMT1, CARS1, CARS2, CASC11, CASC2, CASC3, CASD1, CASK, CASKIN2, CASP1, CASP10, CASP2, CASP3, CASP4, CASP6, CASP7, CASP8, CASP8AP2, CASP9, CASS4, CAST, CASTOR1, CASTOR2, CASTOR3P,
CASZ1, CAT, CATIP, CATIP-AS1, CATSPER2P1, CATSPERB, CATSPERD, CATSPERE, CATSPERG, CATSPERZ, CAV1, CAV2-DT, CBFA2T2, CBFA2T3, CBFB, CBL, CBLB, CBLL1, CBLL1-AS1, CBLN2, CBLN3, CBR3-AS1, CBR4, CBS, CBX1,
CBX2, CBX3, CBX3P2, CBX4, CBX5, CBX6, CBX7, CBX8, CBY1, CC2D1A, CC2D1B, CC2D2B, CCAR1, CCAR2, CCBE1, CCDC102A, CCDC102B, CCDC106, CCDC107, CCDC110, CCDC112, CCDC117, CCDC12, CCDC121, CCDC122,
CCDC124, CCDC125, CCDC126, CCDC127, CCDC13, CCDC134, CCDC136, CCDC137, CCDC137P1, CCDC138, CCDC14, CCDC141, CCDC142, CCDC144A, CCDC144CP, CCDC144NL, CCDC146, CCDC148, CCDC149, CCDC15, CCDC150, CCDC152, CCDC154, CCDC157, CCDC159,
CCDC162P, CCDC163, CCDC167, CCDC171, CCDC174, CCDC175, CCDC18, CCDC181, CCDC184, CCDC186, CCDC191, CCDC192, CCDC194, CCDC196, CCDC22, CCDC24, CCDC25, CCDC28A, CCDC28A-AS1, CCDC28B, CCDC3, CCDC30, CCDC33, CCDC34, CCDC38,
CCDC39-AS1, CCDC40, CCDC42, CCDC43, CCDC47, CCDC50, CCDC51, CCDC57, CCDC59, CCDC6, CCDC61, CCDC62, CCDC66, CCDC68, CCDC69, CCDC7, CCDC71, CCDC71L, CCDC77, CCDC78, CCDC82, CCDC83, CCDC85A, CCDC85B, CCDC85C,
CCDC86, CCDC87, CCDC88A, CCDC88B, CCDC88C, CCDC88C-DT, CCDC9, CCDC90B, CCDC91, CCDC92, CCDC92B, CCDC93, CCDC97, CCDC9B, CCHCR1, CCL15, CCL16, CCL17, CCL20, CCL23, CCL27, CCL3, CCL3L3, CCL4, CCL4L2,
CCL5, CCM2, CCM2L, CCN2, CCN5, CCN6, CCNA2, CCNB1, CCNB1IP1, CCNB2, CCNB3, CCNC, CCND1, CCND2, CCND3, CCNDBP1, CCNE1, CCNE2, CCNG1, CCNG2, CCNH, CCNI, CCNI2, CCNJ, CCNJL,
CCNK, CCNL1, CCNL2, CCNO, CCNO-DT, CCNT1, CCNT2, CCNY, CCNYL1, CCNYL7, CCP110, CCPG1, CCR1, CCR6, CCR7, CCS, CCSAP, CCSER1, CCSER2, CCT2, CCT3, CCT4, CCT5, CCT6A, CCT6B,
CCT6P1, CCT6P3, CCT7, CCT8, CCZ1, CCZ1B, CCZ1P1, CD101, CD101-AS1, CD109, CD151, CD164, CD180, CD19, CD1D, CD22, CD24, CD247, CD248, CD27, CD27-AS1, CD274, CD276, CD28, CD2AP,
CD2BP2, CD300LD, CD300LG, CD320, CD34, CD37, CD38, CD3E, CD4, CD40, CD40LG, CD44, CD46, CD47, CD48, CD52, CD53, CD55, CD58, CD63, CD63-AS1, CD68, CD69, CD70, CD72,
CD74, CD79A, CD79B, CD80, CD81, CD81-AS1, CD82, CD83, CD84, CD86, CD8A, CD96, CD99, CD99L2, CD99P1, CDADC1, CDAN1, CDC123, CDC14A, CDC14B, CDC16, CDC20, CDC20-DT, CDC20B, CDC23,
CDC25A, CDC25B, CDC25C, CDC26, CDC27, CDC34, CDC37, CDC37L1, CDC37L1-DT, CDC40, CDC42, CDC42BPA, CDC42BPB, CDC42BPG, CDC42EP3, CDC42EP4, CDC42P1, CDC42SE1, CDC42SE2, CDC45, CDC50A, CDC5L, CDC6, CDC7, CDC73,
CDCA2, CDCA3, CDCA4, CDCA5, CDCA7, CDCA7L, CDCA8, CDH1, CDH12, CDH13, CDH13-AS2, CDH15, CDH18, CDH2, CDH23, CDH24, CDHR2, CDHR3, CDIN1, CDIP1, CDIPT, CDIPTOSP, CDK1, CDK10, CDK11A,
CDK11B, CDK12, CDK13, CDK14, CDK16, CDK17, CDK18, CDK19, CDK2AP1, CDK2AP2, CDK3, CDK4, CDK5, CDK5R1, CDK5R2, CDK5RAP1, CDK5RAP2, CDK5RAP3, CDK6, CDK6-AS1, CDK7, CDK8, CDK8P1, CDK9, CDKAL1,
CDKL1, CDKL3, CDKL4, CDKL5, CDKN1A, CDKN1B, CDKN2A, CDKN2AIP, CDKN2B, CDKN2B-AS1, CDKN2C, CDKN2D, CDKN3, CDNF, CDON, CDPF1, CDR2, CDR2-DT, CDR2L, CDRT15P3, CDS2, CDT1, CDV3, CDYL, CDYL-AS1,
CDYL2, CEACAM1, CEACAM16-AS1, CEACAM21, CEACAM7, CEBPA, CEBPA-DT, CEBPB, CEBPB-AS1, CEBPE, CEBPG, CEBPZ, CELF1, CELF2, CELF3, CELF5, CELF6, CELSR1, CELSR2, CEMIP, CEMIP2, CEMP1, CENATAC, CENPA, CENPB,
CENPBD1P, CENPC, CENPE, CENPF, CENPH, CENPK, CENPL, CENPM, CENPN, CENPO, CENPP, CENPQ, CENPS, CENPS-CORT, CENPT, CENPU, CENPV, CENPW, CEP104, CEP112, CEP120, CEP126, CEP128, CEP131, CEP135,
CEP152, CEP162, CEP164, CEP170, CEP170B, CEP19, CEP192, CEP20, CEP250, CEP290, CEP295, CEP350, CEP41, CEP43, CEP44, CEP55, CEP57, CEP57L1, CEP63, CEP68, CEP70, CEP72, CEP76, CEP78, CEP83,
CEP83-DT, CEP85, CEP85L, CEP95, CEPT1, CERCAM, CERK, CERKL, CEROX1, CERS2, CERS4, CERS6, CERT1, CES1, CES2, CES3, CES4A, CETN2, CETN3, CETN3-AS1, CFAP119, CFAP126, CFAP144, CFAP161, CFAP184,
CFAP184-OT1, CFAP20, CFAP206, CFAP20DC, CFAP20DC-AS1, CFAP210, CFAP221, CFAP251, CFAP263, CFAP276, CFAP298, CFAP298-TCP10L, CFAP299, CFAP36, CFAP410, CFAP418, CFAP45, CFAP46, CFAP52, CFAP53, CFAP54, CFAP57, CFAP58, CFAP58-DT, CFAP61,
CFAP65, CFAP65-AS1, CFAP68, CFAP69, CFAP69P1, CFAP70, CFAP73, CFAP74, CFAP77, CFAP90, CFAP92, CFAP95, CFAP95-DT, CFAP96, CFAP97, CFAP99, CFB, CFDP1, CFI, CFL1, CFL1P1, CFL1P8, CFL2, CFLAR, CFLAR-AS1,
CGAS, CGGBP1, CGN, CGNL1, CGREF1, CGRRF1, CH25H, CHAC1, CHAC2, CHAF1A, CHAF1B, CHAMP1, CHCHD1, CHCHD10, CHCHD2, CHCHD2P1, CHCHD3, CHCHD4, CHCHD5, CHCHD6, CHCHD7, CHCT1, CHD1, CHD1L, CHD2,
CHD3, CHD4, CHD6, CHD7, CHD8, CHD9, CHDH, CHEK1, CHEK2, CHERP, CHFR, CHI3L2, CHIC2, CHID1, CHILL1, CHIT1, CHKA, CHKB, CHKB-CPT1B, CHKB-DT, CHL1, CHLSN, CHML, CHMP1A, CHMP1B,
CHMP2A, CHMP2B, CHMP3, CHMP4A, CHMP4B, CHMP4C, CHMP5, CHMP6, CHMP7, CHN1, CHN2, CHORDC1, CHP1, CHPF, CHPF2, CHPT1, CHRAC1, CHRM1-AS1, CHRM3, CHRM3-AS1, CHRM3-AS2, CHRNA5, CHRNA6, CHRNB1, CHROMR,
CHST10, CHST11, CHST12, CHST13, CHST15, CHST2, CHST7, CHST8, CHST9, CHSY1, CHTF18, CHTF8, CHTOP, CHURC1, CHURC1-FNTB, CIAO1, CIAO2A, CIAO2B, CIAO3, CIAPIN1, CIART, CIB1, CIB2, CIB4, CIC,
CIDEB, CIDEC, CIDECP1, CIITA, CILK1, CILP, CIMAP1B, CIMAP3, CIMIP2C, CIMIP5, CIMIP6, CINP, CIP2A, CIPC, CIRBP, CIRSR, CISD1, CISD2, CISD3, CISH, CISTR, CIT, CITED1, CITED2, CITED4,
CIZ1, CKAP2, CKAP2-DT, CKAP2L, CKAP4, CKAP5, CKB, CKLF, CKLF-CMTM1, CKMT2-AS1, CKS1B, CKS2, CLASP1, CLASP2, CLASRP, CLBA1, CLCC1, CLCF1, CLCN2, CLCN3, CLCN4, CLCN5, CLCN6, CLCN7, CLDN1,
CLDN12, CLDN14, CLDN14-AS1, CLDN16, CLDN18, CLDN23, CLDN4, CLDN5, CLDN6, CLDN7, CLDND1, CLDND2, CLEC11A, CLEC16A, CLEC17A, CLEC2D, CLEC3A, CLEC4A, CLEC4D, CLEC4OP, CLEC5A, CLEC7A, CLECL1P, CLHC1, CLIC1,
CLIC4, CLINT1, CLIP1, CLIP2, CLIP4, CLK1, CLK2, CLK3, CLK4, CLMB, CLMN, CLN3, CLN5, CLN6, CLN8, CLN8-AS1, CLNS1A, CLOCK, CLP1, CLPB, CLPP, CLPS, CLPTM1, CLPTM1L, CLPX,
CLSPN, CLSTN1, CLSTN2, CLSTN3, CLTA, CLTB, CLTC, CLTCL1, CLUH, CLUL1, CLYBL, CMAHP, CMAS, CMBL, CMC1, CMC2, CMIP, CMKLR2, CMPK1, CMPK2, CMTM3, CMTM7, CMTM8, CMTR1, CMTR2,
CNBD2, CNBP, CNDP2, CNEP1R1, CNGA1, CNGA4, CNIH1, CNIH2, CNIH3, CNIH4, CNKSR3, CNN2, CNN3, CNNM2, CNNM3, CNNM4, CNOT1, CNOT10, CNOT11, CNOT12, CNOT2, CNOT3, CNOT4, CNOT6, CNOT6L,
CNOT7, CNOT8, CNOT9, CNP, CNPPD1, CNPY1, CNPY2, CNPY4, CNR1, CNR2, CNST, CNTD1, CNTLN, CNTN2, CNTN5, CNTNAP2, CNTNAP5, CNTNAP5-DT, CNTRL, COA1, COA3, COA4, COA5, COA6, COA6-AS1,
COA7, COA8, COASY, COBLL1, COCH, COG1, COG2, COG3, COG4, COG5, COG7, COG8, COIL, COL11A2, COL16A1, COL18A1-AS2, COL19A1, COL1A1, COL27A1, COL28A1, COL2A1, COL4A2, COL4A2-AS1, COL4A3, COL4A4,
COL6A4P1, COL9A1, COL9A2, COL9A3, COLCA1, COLEC11, COLGALT1, COMMD1, COMMD10, COMMD2, COMMD3, COMMD3-BMI1, COMMD4, COMMD5, COMMD6, COMMD7, COMMD8, COMMD9, COMTD1, COP1, COPA, COPB1, COPB2, COPB2-DT, COPE,
COPG1, COPG2, COPRS, COPS2, COPS3, COPS4, COPS5, COPS6, COPS7A, COPS7B, COPS8, COPS8-DT, COPS9, COPZ1, COQ10A, COQ10B, COQ2, COQ3, COQ4, COQ5, COQ6, COQ7, COQ7-DT, COQ8A, COQ8B,
COQ9, CORO1A, CORO1B, CORO1C, CORO2A, CORO2B, CORO6, CORO7, CORO7-PAM16, COSMOC, COTL1, COX10, COX10-DT, COX11, COX14, COX15, COX16, COX17, COX18, COX19, COX20, COX4I1, COX5A, COX5B, COX6A1,
COX6B1, COX6B1P6, COX6C, COX7A2, COX7A2L, COX7B, COX7C, COX7CP3, COX8A, COXFA4, COXFA4L2, COXFA4L3, CP, CPA3, CPAMD8, CPAP, CPB1, CPB2, CPB2-AS1, CPD, CPE, CPEB1, CPEB1-AS1, CPEB2, CPEB2-DT,
CPEB3, CPEB4, CPED1, CPLANE2, CPLX1, CPLX2, CPM, CPNE1, CPNE2, CPNE3, CPNE4, CPNE5, CPNE7, CPNE8, CPNE9, CPOX, CPPED1, CPQ, CPS1-IT1, CPSF1, CPSF2, CPSF3, CPSF4, CPSF6, CPSF7,
CPT1A, CPT1B, CPT1C, CPT2, CPTP, CPVL, CR1, CR2, CR559946.1, CR559946.2, CRACD, CRACDL, CRACR2A, CRACR2B, CRADD, CRAMP1, CRAT, CRB3, CRBN, CRCP, CREB1, CREB3, CREB3L1, CREB3L2, CREB3L4,
CREB5, CREBBP, CREBL2, CREBRF, CREBZF, CREG2, CRELD1, CRELD2, CREM, CRIM1, CRIM1-DT, CRIP1, CRIP3, CRIPT, CRIPTO, CRISPLD2, CRK, CRKL, CRLF1, CRLF3, CRLS1, CRNKL1, CROCC, CROCCP2, CROCCP3,
CROT, CRTAM, CRTAP, CRTC1, CRTC2, CRTC3, CRTC3-AS1, CRX, CRY1, CRY2, CRYBA2, CRYBB1, CRYBB2P1, CRYBG1, CRYBG2, CRYBG3, CRYGC, CRYGS, CRYL1, CRYM, CRYZ, CRYZL1, CRYZL2P, CRYZL2P-SEC16B, CS,
CSAD, CSDE1, CSE1L-DT, CSF2RB, CSGALNACT1, CSGALNACT2, CSGALNACT2-DT, CSH2, CSHL1, CSK, CSKMT, CSMD1, CSMD3, CSN1S1, CSNK1A1, CSNK1D, CSNK1E, CSNK1G1, CSNK1G2, CSNK1G3, CSNK2A1, CSNK2A2, CSNK2B, CSP2, CSPP1,
CSRNP1, CSRNP2, CSRNP3, CSRP1, CSRP1-AS1, CST3, CST5, CST9, CSTB, CSTF1, CSTF2, CSTF2T, CSTF3, CSTF3-DT, CSTPP1, CT66, CT70, CT75, CTAGE3P, CTB-30L5.1, CTBP1, CTBP1-DT, CTBP2, CTBS, CTC1,
CTCF, CTDNEP1, CTDP1, CTDP1-DT, CTDSP1, CTDSP2, CTDSPL, CTDSPL2, CTF1, CTH, CTIF, CTNNA1, CTNNA1-AS1, CTNNA2, CTNNA3, CTNNAL1, CTNNB1, CTNNBIP1, CTNNBL1, CTNND1, CTNS, CTPS1, CTPS2, CTR9, CTSA,
CTSB, CTSC, CTSD, CTSE, CTSH, CTSO, CTSS, CTSZ, CTTN, CTTNBP2, CTU1, CTU2, CTXN2, CTXND1, CUEDC1, CUEDC2, CUL1, CUL2, CUL3, CUL4A, CUL4B, CUL5, CUL7, CUL9, CUTA,
CUTALP, CUTC, CUX1, CWC15, CWC22, CWC25, CWC27, CWF19L1, CWF19L2, CXADR, CXCL12, CXCL13, CXCL16, CXCL2, CXCL8, CXCR3, CXCR4, CXCR5, CXorf38, CXorf58, CXXC1, CXXC4, CXXC4-AS1, CXXC5, CXXC5-AS1,
CYB561, CYB561A3, CYB561D1, CYB561D2, CYB5A, CYB5B, CYB5D1, CYB5D2, CYB5R3, CYB5R4, CYB5R5, CYBA, CYBC1, CYC1, CYCS, CYFIP2, CYGB, CYLD, CYLD-AS1, CYP11A1, CYP19A1, CYP1A1, CYP1B1, CYP20A1, CYP24A1,
CYP26A1, CYP27A1, CYP27B1, CYP2E1, CYP2R1, CYP2S1, CYP2U1-AS1, CYP2W1, CYP39A1, CYP3A43, CYP3A51P, CYP46A1, CYP4A11, CYP4B1, CYP4F12, CYP4F3, CYP4F8, CYP4V2, CYP51A1, CYP51A1-AS1, CYP7A1, CYP8B1, CYREN, CYRIA, CYRIB,
CYS1, CYSLTR1, CYSTM1, CYTH1, CYTH2, CYTH3, CYTH4, CYTIP, CYTOR, CZIB, CZIB-DT, D2HGDH, DAAM1, DAAM2-AS1, DAB1, DAB2, DAB2IP, DACT3, DACT3-AS1, DAD1, DAG1, DAGLA, DAGLB, DALRD3, DANCR,
DAND5, DAP, DAP-DT, DAP3, DAPK2, DAPK3, DAPP1, DARS1, DARS1-AS1, DARS2, DAXX, DAZAP1, DAZAP2, DBF4, DBF4B, DBH-AS1, DBI, DBIL5P, DBN1, DBNDD1, DBNL, DBP, DBR1, DBT, DCAF1,
DCAF10, DCAF11, DCAF12, DCAF13, DCAF15, DCAF16, DCAF17, DCAF4, DCAF4L2, DCAF5, DCAF6, DCAF7, DCAF8, DCAKD, DCBLD1, DCBLD2, DCDC1, DCDC2B, DCDC2C, DCK, DCLRE1A, DCLRE1B, DCLRE1C, DCN, DCP1A,
DCP1B, DCP2, DCPH1, DCPS, DCTD, DCTN1, DCTN2, DCTN3, DCTN4, DCTN5, DCTN6, DCTN6-DT, DCTPP1, DCUN1D1, DCUN1D2, DCUN1D3, DCUN1D4, DCUN1D5, DCXR, DCXR-DT, DDA1, DDAH2, DDB1, DDB2, DDC,
DDHD1, DDHD1-DT, DDHD2, DDI2, DDIAS, DDIT3, DDIT4, DDIT4-AS1, DDIT4L-AS1, DDN, DDO, DDOST, DDR1, DDX1, DDX10, DDX11, DDX11-AS1, DDX11L10, DDX11L2, DDX11L5, DDX17, DDX18, DDX19A, DDX19A-DT, DDX19B,
DDX21, DDX23, DDX24, DDX25, DDX27, DDX31, DDX39A, DDX39B, DDX39B-AS1, DDX3X, DDX3Y, DDX4, DDX41, DDX42, DDX46, DDX47, DDX49, DDX5, DDX50, DDX51, DDX52, DDX54, DDX55, DDX56, DDX59,
DDX6, DDX60, DDX60L, DEAF1, DECR1, DECR2, DEDD, DEDD2, DEF6, DEF8, DEFB1, DEGS1, DEGS2, DEK, DELE1, DEMA1, DENND10, DENND11, DENND1A, DENND1B, DENND1C, DENND2A, DENND2B, DENND2C, DENND2D,
DENND3, DENND3-AS1, DENND4A, DENND4B, DENND4C, DENND5A, DENND5B, DENND5B-AS1, DENND6A, DENND6A-DT, DENND6B, DENR, DEPDC1, DEPDC1-AS1, DEPDC1B, DEPDC4, DEPDC5, DEPDC7, DEPP1, DEPTOR, DERA, DERL1, DERL2, DERL3, DESI1,
DESI2, DET1, DEXI, DFFA, DFFB, DGAT1, DGAT2, DGAT2-DT, DGAT2L6, DGCR2, DGCR5-1, DGCR6L, DGCR8, DGKA, DGKD, DGKE, DGKG, DGKH, DGKQ, DGKZ, DGLUCY, DGUOK, DHCR24, DHCR7, DHCR7-DT,
DHDDS, DHDH, DHFR, DHFR2, DHH-AS1, DHODH, DHPS, DHRS1, DHRS11, DHRS12, DHRS13, DHRS3, DHRS4, DHRS4-AS1, DHRS4L2, DHRS7, DHRS7B, DHRS9, DHTKD1, DHX15, DHX16, DHX29, DHX30, DHX32, DHX33,
DHX34, DHX35, DHX36, DHX37, DHX38, DHX40, DHX58, DHX8, DHX9, DIABLO, DIAPH1, DIAPH1-AS1, DIAPH2, DIAPH3, DICER1, DICER1-AS1, DIDO1, DIMT1, DIP2A, DIP2B, DIP2C, DIPK1A, DIPK1B, DIPK2A, DIRC3,
DIS3, DIS3L, DIS3L-AS1, DIS3L2, DISC1, DISP3, DIXDC1, DKK1, DLAT, DLC1, DLD, DLEC1, DLEU1-AS1, DLEU2, DLG1, DLG1-AS1, DLG2, DLG3, DLG4, DLG5, DLGAP1-AS6, DLGAP4, DLGAP4-AS1, DLGAP5, DLL1,
DLL3, DLL4, DLST, DLX1, DLX2, DLX2-DT, DLX4, DLX6, DMAC2, DMAC2L, DMAP1, DMBT1L1, DMC1, DMD, DMGDH, DMPK, DMRT2, DMTF1, DMTF1-AS1, DMTN, DMWD, DMXL1, DMXL2, DNA2, DNAAF1,
DNAAF10, DNAAF11, DNAAF19, DNAAF2, DNAAF3, DNAAF5, DNAAF6, DNAAF8, DNAAF9, DNAH1, DNAH10, DNAH11, DNAH12, DNAH14, DNAH2, DNAH3, DNAH6, DNAH7, DNAI1, DNAI3, DNAI4, DNAI7, DNAJA1, DNAJA2, DNAJA2-DT,
DNAJA3, DNAJA4-DT, DNAJB1, DNAJB11, DNAJB12, DNAJB13, DNAJB14, DNAJB2, DNAJB4, DNAJB5, DNAJB5-DT, DNAJB6, DNAJB8, DNAJB9, DNAJC1, DNAJC10, DNAJC11, DNAJC12, DNAJC13, DNAJC14, DNAJC16, DNAJC17, DNAJC18, DNAJC19, DNAJC2,
DNAJC21, DNAJC24, DNAJC25, DNAJC25-GNG10, DNAJC27, DNAJC27-AS1, DNAJC28, DNAJC3, DNAJC3-DT, DNAJC30, DNAJC4, DNAJC5, DNAJC6, DNAJC7, DNAJC8, DNAJC9, DNAJC9-AS1, DNAL1, DNASE1, DNASE1L3, DNASE2, DNER, DNLZ, DNM1, DNM1L,
DNM2, DNM3, DNM3-IT1, DNMBP, DNMT1, DNMT3A, DNMT3B, DNPEP, DNPEP-AS1, DNPH1, DNTT, DNTTIP1, DNTTIP2, DOC2A, DOCK10, DOCK11, DOCK2, DOCK3, DOCK4, DOCK5, DOCK6, DOCK7, DOCK7-DT, DOCK8, DOCK8-AS1,
DOCK9, DOHH, DOK1, DOK2, DOK3, DOK4, DOLK, DOLPP1, DONSON, DOP1A, DOP1B, DOT1L, DPAGT1, DPCD, DPEP1, DPEP2, DPF1, DPF2, DPF3, DPH1, DPH2, DPH3, DPH5, DPH5-DT, DPH6,
DPH6-DT, DPH7, DPM1, DPM2, DPM3, DPP3, DPP4, DPP7, DPP8, DPP9, DPY19L1, DPY19L2P2, DPY19L3, DPY19L3-DT, DPY19L4, DPY30, DPYD, DPYS, DPYSL2, DPYSL3, DQX1, DR1, DRAM1, DRAM2, DRAP1,
DRC10, DRC2, DRC3, DRC4, DRC8, DRC9, DRD2, DRG1, DRG2, DROSHA, DSC2, DSCAML1, DSCC1, DSCR9, DSE, DSEL-AS1, DSG1-AS1, DSN1, DSP, DSP-AS1, DST, DSTN, DSTYK, DTD1, DTD2,
DTL, DTNA, DTNB, DTNBP1, DTWD1, DTWD2, DTX1, DTX3, DTX3L, DTX4, DTYMK, DUS1L, DUS2, DUS3L, DUS4L, DUSP1, DUSP10, DUSP11, DUSP12, DUSP13B, DUSP14, DUSP16, DUSP18, DUSP19, DUSP2,
DUSP22, DUSP23, DUSP26, DUSP28, DUSP3, DUSP4, DUSP5, DUSP6, DUSP7, DUSP9, DUT, DUT-AS1, DUX4L18, DVL1, DVL2, DVL3, DXO, DYM, DYM-AS1, DYNC1H1, DYNC1I2, DYNC1LI1, DYNC1LI2, DYNC1LI2-DT, DYNC2H1,
DYNC2I1, DYNC2I2, DYNC2LI1, DYNLL1, DYNLL2, DYNLL2-DT, DYNLRB1, DYNLRB2, DYNLT2, DYNLT2B, DYNLT3, DYNLT4, DYRK1A, DYRK1B, DYRK2, DYRK3, DYRK3-AS1, DYRK4, DYSF, DZANK1, DZIP3, E2F1, E2F2, E2F3, E2F4,
E2F5, E2F6, E2F7, E2F8, E4F1, EAF1, EAF2, EAPP, EARS2, EBAG9, EBF1, EBF3, EBF4, EBLN3P, EBNA1BP2, EBPL, ECD, ECE1, ECE1-AS1, ECE2, ECH1, ECHDC1, ECHDC2, ECI1, ECI2,
ECI2-DT, ECM1, ECPAS, ECSIT, ECT2, EDA2R, EDC3, EDC4, EDEM1, EDEM2, EDEM3, EDF1, EDN1, EDRF1, EDRF1-DT, EEA1, EED, EEF1A1, EEF1A1P23, EEF1A1P45, EEF1AKMT1, EEF1AKMT2, EEF1AKMT3, EEF1B2, EEF1D,
EEF1E1, EEF1G, EEF2, EEF2K, EEF2KMT, EEFSEC, EEIG1, EEIG2, EEPD1, EFCAB11, EFCAB12, EFCAB13, EFCAB14, EFCAB14-AS1, EFCAB5, EFCAB6, EFCAB7, EFEMP2, EFHB, EFHC1, EFHD1, EFHD2, EFL1, EFNA1, EFNA3,
EFNA4, EFNA4-EFNA3, EFNA5, EFNB1, EFNB2, EFR3A, EFTUD2, EGF, EGFLAM-AS5, EGFR, EGLN1, EGLN2, EGLN3, EGR1, EGR2, EGR3, EGR4, EHBP1, EHBP1-AS1, EHBP1L1, EHD1, EHD3, EHD4, EHD4-AS1, EHHADH,
EHMT1, EHMT2, EI24, EID1, EID2, EID2B, EIF1, EIF1AD, EIF1AX, EIF1AXP2, EIF1AY, EIF1B, EIF2A, EIF2AK1, EIF2AK2, EIF2AK3, EIF2AK3-DT, EIF2AK4, EIF2B1, EIF2B2, EIF2B3, EIF2B4, EIF2B5, EIF2D, EIF2S1,
EIF2S2, EIF2S3, EIF3A, EIF3B, EIF3D, EIF3E, EIF3F, EIF3G, EIF3H, EIF3I, EIF3J, EIF3J-DT, EIF3K, EIF3KP1, EIF3L, EIF3M, EIF4A1, EIF4A2, EIF4A3, EIF4B, EIF4BP5, EIF4E, EIF4E1B, EIF4E2, EIF4E3,
EIF4EBP1, EIF4EBP2, EIF4EBP3, EIF4ENIF1, EIF4G1, EIF4G2, EIF4G3, EIF4H, EIF5, EIF5A, EIF5A2, EIF5B, EIF6, EIPR1, ELAC1, ELAC2, ELANE, ELAPOR1, ELAPOR2, ELAVL1, ELAVL3, ELF1, ELF2, ELF4, ELK1,
ELK3, ELK4, ELL, ELL2, ELL3, ELMO1, ELMO2, ELMOD2, ELMOD3, ELN, ELN-AS1, ELOA, ELOA-AS1, ELOB, ELOC, ELOF1, ELOVL1, ELOVL2, ELOVL2-AS1, ELOVL5, ELOVL6, ELOVL7, ELP1, ELP2, ELP3,
ELP4, ELP5, ELP6, EMB, EMBP1, EMC1, EMC1-AS1, EMC10, EMC2, EMC3, EMC4, EMC6, EMC7, EMC8, EMC9, EMD, EME1, EME2, EMG1, EMG1-1, EMILIN2, EML2, EML3, EML4, EML4-AS1,
EML5, EML6, EMP1, EMSY, EMSY-DT, EMX1, ENAH, ENC1, ENDOD1, ENDOG, ENDOU, ENDOV, ENGASE, ENHO, ENKD1, ENKUR, ENO1, ENO1-AS1, ENO2, ENO3, ENO4, ENOPH1, ENOSF1, ENOX2, ENPP1,
ENPP2, ENPP3, ENPP4, ENSA, ENSG00000004866, ENSG00000063587, ENSG00000064489, ENSG00000100101, ENSG00000105793, ENSG00000105889, ENSG00000111671, ENSG00000111780, ENSG00000111850, ENSG00000114374, ENSG00000115239, ENSG00000116957, ENSG00000118976, ENSG00000119812, ENSG00000120341, ENSG00000120709, ENSG00000122043, ENSG00000124224, ENSG00000124593, ENSG00000126861, ENSG00000128438,
ENSG00000130703, ENSG00000133475, ENSG00000133961, ENSG00000137843, ENSG00000139323, ENSG00000140650, ENSG00000141858, ENSG00000141979, ENSG00000142539, ENSG00000144455, ENSG00000144785, ENSG00000145075, ENSG00000145391, ENSG00000145979, ENSG00000146147, ENSG00000151327, ENSG00000152926, ENSG00000154874, ENSG00000156273, ENSG00000158169, ENSG00000158747, ENSG00000159216, ENSG00000159239, ENSG00000159712, ENSG00000162840,
ENSG00000163156, ENSG00000163602, ENSG00000164053, ENSG00000164393, ENSG00000165121, ENSG00000166272, ENSG00000166848, ENSG00000167774, ENSG00000167807, ENSG00000168852, ENSG00000169084, ENSG00000169093, ENSG00000169253, ENSG00000170919, ENSG00000171570, ENSG00000172014, ENSG00000172186, ENSG00000173366, ENSG00000174840, ENSG00000175170, ENSG00000175779, ENSG00000176124, ENSG00000176222, ENSG00000176654, ENSG00000176700,
ENSG00000176882, ENSG00000176912, ENSG00000176933, ENSG00000177337, ENSG00000177738, ENSG00000178631, ENSG00000178636, ENSG00000178734, ENSG00000178882, ENSG00000179362, ENSG00000179460, ENSG00000180071, ENSG00000180385, ENSG00000181135, ENSG00000181222, ENSG00000182109, ENSG00000182257, ENSG00000182621, ENSG00000183308, ENSG00000183586, ENSG00000184068, ENSG00000184220, ENSG00000184523, ENSG00000186184, ENSG00000186301,
ENSG00000186369, ENSG00000186448, ENSG00000186854, ENSG00000188002, ENSG00000188185, ENSG00000188223, ENSG00000188280, ENSG00000188365, ENSG00000196096, ENSG00000196295, ENSG00000196605, ENSG00000196741, ENSG00000196826, ENSG00000196951, ENSG00000197099, ENSG00000197182, ENSG00000197536, ENSG00000197670, ENSG00000197794, ENSG00000197912, ENSG00000197943, ENSG00000198106, ENSG00000198211, ENSG00000198454, ENSG00000198923,
ENSG00000198948, ENSG00000200084, ENSG00000201066, ENSG00000202360, ENSG00000203321, ENSG00000203395, ENSG00000203441, ENSG00000203497, ENSG00000203546, ENSG00000203648, ENSG00000203709, ENSG00000203761, ENSG00000203804, ENSG00000204055, ENSG00000204060, ENSG00000204685, ENSG00000204709, ENSG00000204860, ENSG00000204872, ENSG00000205464, ENSG00000205534, ENSG00000205579, ENSG00000205622, ENSG00000205682, ENSG00000205716,
ENSG00000205794, ENSG00000205822, ENSG00000205971, ENSG00000206120, ENSG00000206145, ENSG00000206417, ENSG00000206828, ENSG00000211673, ENSG00000211674, ENSG00000211676, ENSG00000211678, ENSG00000212127, ENSG00000212528, ENSG00000212555, ENSG00000212978, ENSG00000213025, ENSG00000213061, ENSG00000213160, ENSG00000213172, ENSG00000213204, ENSG00000213228, ENSG00000213234, ENSG00000213279, ENSG00000213561, ENSG00000213644,
ENSG00000213673, ENSG00000213778, ENSG00000213888, ENSG00000213904, ENSG00000213946, ENSG00000213999, ENSG00000214145, ENSG00000214264, ENSG00000214265, ENSG00000214283, ENSG00000214301, ENSG00000214439, ENSG00000214534, ENSG00000214559, ENSG00000214646, ENSG00000214826, ENSG00000214900, ENSG00000214999, ENSG00000215067, ENSG00000215110, ENSG00000215154, ENSG00000215156, ENSG00000215158, ENSG00000215177, ENSG00000215179,
ENSG00000215237, ENSG00000215296, ENSG00000215409, ENSG00000215440, ENSG00000215447, ENSG00000215464, ENSG00000215478, ENSG00000215483, ENSG00000215586, ENSG00000215734, ENSG00000215790, ENSG00000215838, ENSG00000215878, ENSG00000216331, ENSG00000216439, ENSG00000216475, ENSG00000216519, ENSG00000216624, ENSG00000216663, ENSG00000216775, ENSG00000217372, ENSG00000217643, ENSG00000217801, ENSG00000217862, ENSG00000217897,
ENSG00000218018, ENSG00000218363, ENSG00000218502, ENSG00000218586, ENSG00000218617, ENSG00000218902, ENSG00000219553, ENSG00000219575, ENSG00000219702, ENSG00000219758, ENSG00000220347, ENSG00000220412, ENSG00000220804, ENSG00000221990, ENSG00000222895, ENSG00000223282, ENSG00000223349, ENSG00000223398, ENSG00000223401, ENSG00000223419, ENSG00000223473, ENSG00000223475, ENSG00000223478, ENSG00000223488, ENSG00000223503,
ENSG00000223508, ENSG00000223538, ENSG00000223544, ENSG00000223595, ENSG00000223635, ENSG00000223646, ENSG00000223653, ENSG00000223725, ENSG00000223734, ENSG00000223745, ENSG00000223768, ENSG00000223791, ENSG00000223797, ENSG00000223799, ENSG00000223847, ENSG00000223890, ENSG00000223935, ENSG00000223986, ENSG00000224032, ENSG00000224043, ENSG00000224078, ENSG00000224086, ENSG00000224093, ENSG00000224157, ENSG00000224167,
ENSG00000224187, ENSG00000224220, ENSG00000224277, ENSG00000224311, ENSG00000224321, ENSG00000224358, ENSG00000224366, ENSG00000224372, ENSG00000224407, ENSG00000224418, ENSG00000224430, ENSG00000224441, ENSG00000224448, ENSG00000224465, ENSG00000224467, ENSG00000224505, ENSG00000224565, ENSG00000224579, ENSG00000224607, ENSG00000224614, ENSG00000224616, ENSG00000224647, ENSG00000224680, ENSG00000224713, ENSG00000224786,
ENSG00000224856, ENSG00000224888, ENSG00000224897, ENSG00000224916, ENSG00000224968, ENSG00000224988, ENSG00000225039, ENSG00000225046, ENSG00000225136, ENSG00000225138, ENSG00000225173, ENSG00000225194, ENSG00000225205, ENSG00000225292, ENSG00000225297, ENSG00000225302, ENSG00000225344, ENSG00000225442, ENSG00000225446, ENSG00000225506, ENSG00000225511, ENSG00000225513, ENSG00000225640, ENSG00000225650, ENSG00000225675,
ENSG00000225727, ENSG00000225741, ENSG00000225742, ENSG00000225746, ENSG00000225806, ENSG00000225850, ENSG00000225880, ENSG00000225885, ENSG00000225898, ENSG00000225938, ENSG00000225969, ENSG00000225975, ENSG00000225979, ENSG00000225981, ENSG00000226022, ENSG00000226200, ENSG00000226239, ENSG00000226242, ENSG00000226314, ENSG00000226330, ENSG00000226355, ENSG00000226394, ENSG00000226419, ENSG00000226435, ENSG00000226445,
ENSG00000226472, ENSG00000226557, ENSG00000226570, ENSG00000226580, ENSG00000226659, ENSG00000226747, ENSG00000226767, ENSG00000226803, ENSG00000226819, ENSG00000226856, ENSG00000226864, ENSG00000226912, ENSG00000226942, ENSG00000226944, ENSG00000226968, ENSG00000227002, ENSG00000227004, ENSG00000227014, ENSG00000227028, ENSG00000227036, ENSG00000227038, ENSG00000227072, ENSG00000227110, ENSG00000227195, ENSG00000227236,
ENSG00000227398, ENSG00000227406, ENSG00000227486, ENSG00000227492, ENSG00000227508, ENSG00000227540, ENSG00000227543, ENSG00000227573, ENSG00000227589, ENSG00000227623, ENSG00000227671, ENSG00000227702, ENSG00000227706, ENSG00000227710, ENSG00000227713, ENSG00000227775, ENSG00000227776, ENSG00000227790, ENSG00000227799, ENSG00000227838, ENSG00000227910, ENSG00000227946, ENSG00000228015, ENSG00000228043, ENSG00000228144

Factor: BCL6 (BCL6 transcription repressor)
